PMC2739389__F2
Homo sapiens, Harmonizome dataset PFOCR Pathway Figure Associations 2023

Malignant Melanoma in the 21st Century: The Emerging Molecular Landscape (Pathway Figure Optical Character Recognition, )

Study: PMC2739389
Link: https://pfocr.wikipathways.org/figures/PMC2739389__F2.html
Set type: pathway

Genes (19):
CCND1, IGF1, MITF, CDK4, HGF, PDK1, IGFBP7, PTEN, ELK1, BRAF, CDK6, MET, VEGFA, FOXO1, MAPK3, IGF1R, MAPK1, MTOR, IGF2
